Organism: Caenorhabditis elegans
Source: WormEnrichr library GO Cellular Component 2018
Set type: genes annotated to a Gene Ontology cellular component

Genes (15):
- col-158 (Nematode cuticle collagen N-terminal domain-containing protein)
- col-19 (Cuticle collagen 19)
- cpz-1 (Cathepsin Z-1)
- cut-1 (Cuticlin-1)
- dpy-13 (Cuticle collagen dpy-13)
- dpy-5 (Cuticle collagen dpy-5)
- dpy-7 (Cuticle collagen dpy-7)
- lec-1 (32 kDa beta-galactoside-binding lectin;Galectin)
- lon-3 (Cuticle collagen lon-3)
- pxf-1 (Rap guanine nucleotide exchange factor;Rap guanine nucleotide exchange factor 2)
- qua-1 (Protein qua-1)
- rol-6 (Cuticle collagen rol-6)
- sqt-1 (Cuticle collagen sqt-1)
- sqt-3 (Collagen triple helix repeat protein;Cuticle collagen 1)
- suro-1 (Putative carboxypeptidase suro-1)

Set: collagen and cuticulin-based cuticle extracellular matrix (GO:0060102)
